Organism: Homo sapiens
Source: Harmonizome dataset TISSUES Curated Tissue Protein Expression Evidence Scores
Set type: tissue
Association: protein-tissue associations by integrating evidence from manual literature curation
Measurement: association by literature curation

Genes (196):
UBR7, CNTNAP3B, NUDT6, ZCCHC17, SLC46A1, STRBP, APOBEC3H, ZNF660, PTBP2, SPRED1, TXNRD1, BCL2L13, CXCR3, ZNF124, WDR62, GSG1, NOS2, CDK15, PRDM2, MAPKAP1, AFG1L, TBC1D24, TRIM34, GLIPR1, CLU,
POU5F1B, TGFBR2, TNFRSF19, SGK1, POC1A, DDX56, HECTD4, CEP85, DCLRE1B, ZGRF1, PDCD4, XPO5, NDUFB9, ELAVL2, PGBD5, UNC119, TYW5, NLRP11, NXPE3, GALNT14, RSPO4, TTC41P, CHD6, AIF1, TNC,
ATP6V0A2, METTL2B, GEMIN7, AACS, CWF19L1, HYOU1, TRIM24, KIF13A, LRRN2, EPB41L5, CAPN2, DCD, RTBDN, APH1A, CCDC25, SACS, TMEM102, PKM, PHF20, KCNMA1, RNF13, JKAMP, CD14, TRIM6-TRIM34, GAPDH,
VCAN, AHNAK2, TRAF4, MTDH, CCL2, DXO, CCDC28B, VCP, ZNF74, NEMF, ATP5F1A, FAHD1, PGM1, HOOK3, PRKAG1, ZIC4, VCPKMT, PIGQ, MOAP1, SCG3, MAP4K4, NT5DC2, DDX1, SDF2, KHSRP,
RIN1, RBP3, RIN2, SNAP47, CDHR1, VTI1B, TRIM6, SPC24, PGAM5, GPBP1, SEZ6, MAK, CEP83, TP53, TRIM47, RAX, RFX4, CAMSAP3, CDK13, MACIR, NRL, SLC4A11, CD164, TPD52L2, KIAA1549L,
TRIM29, PHAX, UQCC6, PTPRF, HIF1A, NBL1, HM13, AIPL1, HAUS7, FGF9, PROM1, DNM2, EEF2K, ABCC6, SAP30L, KIF4A, FAM234A, AHCTF1, HNRNPA2B1, CTPS2, PRMT1, BLTP2, VEGFC, SETX, CDK5RAP1,
CENPU, APH1B, CELF3, PCLAF, UBE2F, ANO2, PRRG1, UBAC1, NEU4, CARD9, CAMKV, TMEM145, ANGPTL7, RELT, APRT, MACROH2A1, EGLN3, TMED1, CD44, ATG16L2, CXCL11, CHRDL1, C19orf47, DNAJB11, PPP1R3B,
BAP1, UBE2Z, AMOTL2, PATL1, YY1AP1, NR2E3, CIZ1, PACC1, CUEDC2, FRMD5, CCRL2, DPP9, ZNF195, ASCC1, SPRED2, CDKN3, CSNK1G3, SRRM4, MMD2, FABP12, IKBKG

Gene set: glial cell
As glia they build the delicate network of branched cells and fibers that supports the tissue of the central nervous system. (BRENDA Tissue and Enzyme Source Ontology, BTO_0002606)
